Organism: Homo sapiens
Source: GenCC gene-disease validity submissions

Genes (1):
- SGPL1 (sphingosine-1-phosphate lyase 1): moderate (autosomal recessive, Ambry Genetics); definitive (autosomal recessive, ClinGen) PMID:19119317 PMID:28165339; strong (autosomal recessive, Labcorp Genetics (formerly Invitae)) PMID:28165339 PMID:28165343; strong (autosomal recessive, PanelApp Australia) PMID:33074640; 1 more

Disease: nephrotic syndrome 14
Identifier: MONDO:0033203
